Cervus nippon pseudaxis: curated Gene Ontology annotations
Source: UniProt-GOA
Evidence codes: ISS sequence or structural similarity

mitochondrial inner membrane (cellular component, GO:0005743)
- MT-CYB (Cytochrome b): located in, ISS
